Organism: Mus musculus
Source: miEAA, miRPathDB GO Molecular function mature

microRNAs (1):
- mmu-miR-710

microRNA set: enzyme activator activity
